Organism: Homo sapiens
Source: miEAA, miRPathDB GO Molecular function mature

microRNAs (1):
hsa-miR-6749-3p

microRNA set: inward rectifier potassium channel activity
